Arts syndrome
Homo sapiens, Alliance of Genome Resources disease annotations

An X-linked disease that is characterized by profound congenital sensorineural hearing impairment, early-onset hypotonia, delayed motor development, mild to moderate intellectual disability, ataxia, and increased risk of infection and has material basis in mutations of the PRPS1 gene.

Identifier: DOID:0050647
Synonyms: ARTS; fatal X-linked ataxia with deafness and loss of vision; lethal ataxia-deafness-optic atrophy; lethal ataxia with deafness and optic atrophy; MRXS18; MRXSARTS
Parent terms: is a syndromic X-linked intellectual disability; is a syndrome; is a Ataxia; is a Deaf-Blind Disorders
Evidence codes: IAGP association of genotype and phenotype; IEA electronic annotation

Associated genes (4):
- PRPS1 (phosphoribosyl pyrophosphate synthetase 1): implicated, IAGP
- PRPSAP1 (phosphoribosyl pyrophosphate synthetase associated protein 1): implicated via orthology, IEA based on PRS1 (Sce)
- PRPSAP2 (phosphoribosyl pyrophosphate synthetase associated protein 2): implicated via orthology, IEA based on PRS1 (Sce)
- PITX2 (paired like homeodomain 2): implicated, IAGP PMID:17701896
